Phenotype: apnea
Species: Mus musculus
Database: Mouse Genome Informatics, Mammalian Phenotype annotations of single-gene genotypes
Description: temporary cessation of breathing; sometimes episodic
Identifier: MP:0001957
Synonyms: apnoea
Parent terms: is a abnormal breathing pattern

Genes whose perturbation gives this phenotype (27):
- Ndufs4 (NADH:ubiquinone oxidoreductase core subunit S4): Ndufs4<tm1.1Rpa>/Ndufs4<tm1.1Rpa> PMID:22653057
- Chrnb2 (cholinergic receptor nicotinic beta 2 subunit): Chrnb2<tm1Jpc>/Chrnb2<tm1Jpc> PMID:15450117
- Grin1 (glutamate receptor, ionotropic, NMDA1 (zeta 1)): Grin1<tm1Stl>/Grin1<tm1Stl> PMID:8313466
- Jak1 (Janus kinase 1): Jak1<tm1.1Kuw>/Jak1<tm1.1Kuw> PMID:27671227
- Adk (adenosine kinase): Adk<tm1Bois>/Adk<tm1Bois> PMID:11997462
- Kcna2 (potassium voltage-gated channel, shaker-related subfamily, member 2): Kcna2<tm1Tem>/Kcna2<tm1Tem> PMID:17634333
- Gpr4 (G protein-coupled receptor 4): Gpr4<tm1Mglg>/Gpr4<tm1Mglg> PMID:26068853
- Nalcn (sodium leak channel, non-selective): Nalcn<tm1.1Dren>/Nalcn<tm1.1Dren> PMID:17448995
- Gphn (gephyrin): Gphn<tm1Jrs>/Gphn<tm1Jrs> PMID:9812897
- Kcnn3 (potassium intermediate/small conductance calcium-activated channel, subfamily N, member 3): Kcnn3<tm1Jpad>/Kcnn3<tm1Jpad> PMID:10988076
- Slc5a3 (solute carrier family 5 (inositol transporters), member 3): Slc5a3<tm1Gtb>/Slc5a3<tm1Gtb> PMID:12582158
- Six1 (sine oculis-related homeobox 1): Six1<tm1Kwk>/Six1<tm1Kwk> PMID:14695375
- Alpl (alkaline phosphatase, liver/bone/kidney): Alpl<tm1Jlm>/Alpl<tm1Jlm> PMID:9056646
- Alk (anaplastic lymphoma kinase): Alk<tm2.1Ics>/Alk<tm2.1Ics> PMID:24811761
- Mafb (MAF bZIP transcription factor B): Mafb<tm1Mhs>/Mafb<tm1Mhs> PMID:14513037
- Phox2b (paired-like homeobox 2b): Phox2b<tm2Jbr>/Phox2b<+> PMID:18198276
- Cpeb2 (cytoplasmic polyadenylation element binding protein 2): Cpeb2<tm1.2Yshu>/Cpeb2<tm1.2Yshu> PMID:27810937
- Slc6a9 (solute carrier family 6 (neurotransmitter transporter, glycine), member 9): Slc6a9<tm1Betz>/Slc6a9<tm1Betz> PMID:14622582
- Tlx3 (T cell leukemia, homeobox 3): Tlx3<tm1Sjk>/Tlx3<tm1Sjk> PMID:10700185
- Ighmbp2 (immunoglobulin mu DNA binding protein 2): Ighmbp2<em1Cll>/Ighmbp2<em1Cll> PMID:34726235
- Scn10a (sodium channel, voltage-gated, type X, alpha): Scn10a<Psm>/Scn10a<Psm> PMID:22087007; Scn10a<Psm>/Scn10a<+> PMID:22087007
- Dscam (DS cell adhesion molecule): Dscam<tm1.1Kzy>/Dscam<tm1.1Kzy> PMID:19261893
- Gsx2 (GS homeobox 2): Gsx2<tm1Ssp>/Gsx2<tm1Ssp> PMID:9398437
- Unc80 (unc-80, NALCN activator): Unc80<em1Dren>/Unc80<em1Dren> PMID:32620897; Unc80<em2Dren>/Unc80<em2Dren> PMID:32620897
- Scn1a (sodium channel, voltage-gated, type I, alpha): Scn1a<tm1.1Kzy>/Scn1a<+> PMID:29329111
- Mecp2 (methyl CpG binding protein 2): Mecp2<tm1.1Jae>/Mecp2<+> PMID:22302819; Mecp2<tm1Bird>/Y PMID:18321864; Mecp2<tm2Bird>/Y PMID:28159985; 1 more
- Dhcr7 (7-dehydrocholesterol reductase): Dhcr7<tm1Gst>/Dhcr7<tm1Gst> PMID:15005800
